# TG(20:3(5Z,8Z,11Z)/18:3(9Z,12Z,15Z)/20:3n6)

Organism: Homo sapiens
Source: Harmonizome dataset HMDB Metabolites of Enzymes
Set type: metabolite
Association: protein-metabolite associations by manual literature curation
Measurement: association by literature curation

Genes (34):
APOA1, APOA4, APOA5, APOB, APOC3, APOE, CD36, CEL, CES1, CETP, CPT1A, CPT1B, CPT2, DGAT1, DGAT2, LIPA, LIPC, LIPE, LIPF, LIPG, LPL, MGLL, MOGAT1, MOGAT2, MOGAT3,
MTTP, P4HB, PLB1, PNLIP, PNLIPRP1, PNLIPRP2, PNPLA3, PNPLA4, SLC27A1

Link: http://www.hmdb.ca/metabolites/HMDB51289
